GO term: phosphatidylglycerol biosynthetic process
Species: Bos taurus
Database: Gene Ontology annotations
Description: The chemical reactions and pathways resulting in the formation of phosphatidylglycerols, any of a class of phospholipids in which the phosphatidyl group is esterified to the hydroxyl group of glycerol.
Identifier: GO:0006655
Synonyms: phosphatidylglycerol anabolism; phosphatidylglycerol biosynthesis; phosphatidylglycerol formation; phosphatidylglycerol synthesis
Parent terms: is a phosphatidylglycerol metabolic process; is a glycerophospholipid biosynthetic process
Child terms with annotated genes: cardiolipin biosynthetic process (2)
Aspect: biological process
Evidence codes: IEA electronic annotation; ISS sequence or structural similarity

Genes annotated directly (2):
- GPAM (glycerol-3-phosphate acyltransferase, mitochondrial): involved in, IEA; ISS
- PGS1 (phosphatidylglycerophosphate synthase 1): involved in, IEA

Further genes annotated to more specific terms (1):
- TAMM41 (TAM41 mitochondrial translocator assembly and maintenance homolog)
